transporter complex (GO:1990351)
Mus musculus, miEAA, GO Annotations indirect mature

microRNAs (6):
mmu-miR-297a-5p, mmu-miR-466h-3p, mmu-miR-9-5p, mmu-miR-590-3p, mmu-miR-26a-5p, mmu-miR-541-5p
